Organism: Homo sapiens
Source: Probes & Drugs

Targets (8):
- GLA (galactosidase alpha): biochemical pActivity 4.35
- HPGD (15-hydroxyprostaglandin dehydrogenase): biochemical pActivity 4.4
- SIR2: biochemical pActivity 4.18
- CYP1A2 (cytochrome P450 family 1 subfamily A member 2): biochemical pActivity 6.3
- SIRT1 (sirtuin 1): inhibitor; biochemical pActivity 4.02
- HSD17B10 (hydroxysteroid 17-beta dehydrogenase 10): biochemical pActivity 4.5
- CYP2C9 (cytochrome P450 family 2 subfamily C member 9): biochemical pActivity 5.1
- CYP2C19 (cytochrome P450 family 2 subfamily C member 19): biochemical pActivity 7.1

Compound: SPLITOMICIN
